# UGCCAUG

Organism: Homo sapiens
Source: miEAA, miRBase Seed family mature

microRNAs (2):
hsa-miR-4659a-5p, hsa-miR-4659b-5p
